Gcfc1 (PAX3 and PAX7 binding protein 1)
Mus musculus, RegNetwork

Targets (1):
- Grin1 (glutamate receptor, ionotropic, NMDA1 (zeta 1))
